# regulation of late endosome to lysosome transport

Organism: Danio rerio
Source: Gene Ontology annotations
Aspect: biological process
Evidence codes: IMP mutant phenotype

Any process that modulates the frequency, rate or extent of late endosome to lysosome transport.

Genes annotated directly (1):
- mcoln1a (mucolipin TRP cation channel 1a): acts upstream of or within, IMP PMID:30897512

Identifier: GO:1902822
Parent terms: is a regulation of vacuolar transport
Regulates: regulates late endosome to lysosome transport
